branched-chain amino acid transmembrane transporter activity
Canis lupus familiaris, Gene Ontology annotations

Enables the transfer of branched-chain amino acids from one side of a membrane to the other. Branched-chain amino acids are amino acids with a branched carbon skeleton without rings.

Identifier: GO:0015658
Synonyms: branched-chain aliphatic amino acid transmembrane transporter activity; branched-chain aliphatic amino acid transporter activity
Parent terms: is a carboxylic acid transmembrane transporter activity
Child terms with annotated genes: L-isoleucine transmembrane transporter activity (1); L-leucine transmembrane transporter activity (5); branched-chain amino acid:sodium symporter activity (2)
Aspect: molecular function
Evidence codes: IBA biological aspect of ancestor; IEA electronic annotation

Genes annotated directly (1):
- SLC25A44 (solute carrier family 25 member 44): enables, IEA; IBA

Further genes annotated to more specific terms (7):
- SLC38A9 (solute carrier family 38 member 9)
- SLC3A2 (solute carrier family 3 member 2)
- SLC43A2 (solute carrier family 43 member 2)
- SLC6A14 (solute carrier family 6 member 14)
- SLC6A15 (solute carrier family 6 member 15)
- SLC7A5 (solute carrier family 7 member 5)
- SLC7A8 (solute carrier family 7 member 8)
